Organism: Rattus norvegicus
Source: TFLink, small- and large-scale evidence (part 2 of 2)

Targets, continued:
Mrpl22, Mrpl23, Mrpl24, Mrpl3, Mrpl33, Mrpl34, Mrpl35, Mrpl37, Mrpl38, Mrpl39, Mrpl40, Mrpl41, Mrpl42, Mrpl43, Mrpl44, Mrpl45, Mrpl46, Mrpl47, Mrpl48, Mrpl49, Mrpl50, Mrpl54, Mrpl55, Mrpl57, Mrpl58,
Mrps10, Mrps11, Mrps15, Mrps16, Mrps17, Mrps18a, Mrps18b, Mrps18c, Mrps2, Mrps21, Mrps22, Mrps23, Mrps24, Mrps25, Mrps27, Mrps28, Mrps30, Mrps31, Mrps34, Mrps35, Mrps6, Mrps7, Mrps9, Mrs2, Mrtfa,
Msantd2, Msantd4, Msantd5, Msc, Msh2, Msh3, Msh6, Msi2, Msl1, Msl2, Msl3, Msmo1, Msra, Msrb1, Msrb3, Mst1, Msto1, Mt2, Mta2, Mtch1, Mtch2, Mtdh, Mterf1, Mtf2, Mtfr2,
Mtg1, Mtg2, Mthfd1, Mthfs, Mtif3, Mtm1, Mtmr10, Mtmr14, Mtmr2, Mtmr3, Mtmr9, Mto1, Mtor, Mtpap, Mtpn, Mtr, Mtres1, Mtrfr, Mtrr, Mtss1, Mtss2, Mttp, Mturn, Mtus1, Mtx3,
Muc4, Mug1, Mug5, Mus81, Mutyh, Mvb12a, Mvp, Mx2, Mxd1, Mxd3, Mxd4, Mxi1, Myadm, Mybbp1a, Mybl1, Mybl2, Myc, Mycbp2, Mydgf, Myef2, Myh10, Myh9, Myl12a, Myl12b, Mylip,
Mylk, Mynn, Myo18a, Myo19, Myo1b, Myo1c, Myo1d, Myo5b, Myo9a, Myo9b, Myrf, Myrip, Myzap, Mzf1, N4bp2l2, Naa12, Naa15, Naa20, Naa30, Naa35, Naa38, Naa50, Naa60, Nab1, Nab2,
Nabp1, Naca, Nacc1, Nacc2, Nadk2, Nadsyn1, Nae1, Naga, Naglu, Nagpa, Nags, Naif1, Nampt, Nanp, Nans, Nap1l1, Nap1l4, Napa, Napb, Napg, Narf, Nars1, Nat1, Nat10, Nat2,
Nat9, Nav2, Naxd, Naxe, Nbas, Nbeal1, Ncald, Ncam1, Ncapg, Ncaph2, Ncbp3, Ncdn, Nceh1, Nck1, Nckipsd, Ncln, Ncoa3, Ncoa4, Ncoa5, Ncor1, Ncor2, Ncstn, Ndel1, Ndfip1, Ndrg1,
Ndrg2, Ndrg4, Ndst1, Ndufa10, Ndufa11, Ndufa13, Ndufa2, Ndufa3, Ndufa6, Ndufa7, Ndufa9, Ndufab1, Ndufaf1, Ndufaf2, Ndufaf3, Ndufaf4, Ndufaf5, Ndufaf6, Ndufaf7, Ndufaf8, Ndufb10, Ndufb2, Ndufb3, Ndufb4, Ndufb5,
Ndufb6, Ndufb7, Ndufb8, Ndufb9, Ndufs1, Ndufs2, Ndufs3, Ndufs4, Ndufs5, Ndufv1, Ndufv2, Ndufv3, Necab2, Necap1, Necap2, Nectin1, Nectin2, Nectin3, Nedd1, Nedd4, Nedd4l, Nedd8, Nedd9, Neil1, Neil2,
Neil3, Nek1, Nek2l1, Nek9, Nelfa, Nelfb, Nelfcd, Nelfe, Nemp2, Net1, Neu2, Neurl3, Nf2, Nfatc1, Nfatc2, Nfatc3, Nfe2l1, Nfe2l2, Nfib, Nfic, Nfil3, Nfkb2, Nfkbia, Nfkbid, Nfkbie,
Nfkbil1, Nfkbiz, Nfrkb, Nfu1, Nfx1, Nfxl1, Nfya, Ngdn, Ngly1, Nhej1, Nherf1, Nhlrc1, Nhlrc3, Niban1, Niban3, Nicn1, Nin, Ninj1, Ninj2, Nip7, Nipa2, Nipal2, Nipsnap2, Nipsnap3b, Nisch,
Nkapd1, Nkiras2, Nkpd1, Nkrf, Nle1, Nlk, Nln, Nme1, Nme2, Nme6, Nmnat3, Nmt1, Nnmt, Nnt, Noa1, Nob1, Noc2l, Noc4l, Noct, Nod1, Nod2, Nol10, Nol11, Nol6, Nol9,
Nolc1, Nomo1, Nop10, Nop14, Nop16, Nop2, Nop53, Nop56, Nop9, Nopchap1, Nostrin, Notch1, Notch2, Nox4, Npas2, Npat, Npc1, Npc2, Npepl1, Npepps, Nphp1, Nppc, Nprl2, Nprl3, Nptn,
Nr0b2, Nr1d1, Nr1d2, Nr1h3, Nr1i2, Nr1i3, Nr2c1, Nr2c2ap, Nr2f2, Nr2f6, Nr4a1, Nr4a2, Nr5a2, Nras, Nrbp1, Nrbp2, Nrdc, Nrde2, Nrg4, Nrip1, Nrm, Nrp1, Nrp2, Nsa2, Nsd1,
Nsd3, Nsdhl, Nsfl1c, Nsl1, Nsmce1, Nsmce2, Nsmce4a, Nsmf, Nsrp1, Nsun2, Nt5c3a, Nt5dc1, Nt5dc3, Ntaq1, Ntf3, Nthl1, Ntmt1, Ntpcr, Nuak2, Nubp2, Nubpl, Nucb1, Nucb2, Nucks1, Nucleolin,
Nudcd1, Nudcd2, Nudcd3, Nudt12, Nudt13, Nudt14, Nudt15, Nudt16, Nudt2, Nudt3, Nudt4, Nudt5, Nudt6, Nudt7, Nudt8, Nudt9, Nuf2, Nufip2, Nup107, Nup133, Nup153, Nup155, Nup160, Nup205, Nup210,
Nup42, Nup58, Nup93, Nupr1, Nupr2, Nus1, Nutf2, Nwd2, Nxf1, Nxph3, Nxph4, Nxt1, Oaf, Oard1, Oas1a, Oas1b, Oaz2, Ocel1, Ociad1, Ocln, Odad4, Odc1, Odf2, Odf2l, Ofd1,
Ogfod2, Ogfod3, Ogfrl1, Ogg1, Ogt, Ola1, Olfm2, Oma1, Onecut1, Opa1, Opa3, Ophn1, Oplah, Opn3, Optn, Or10ag58, Or2k2, Or2y1h, Or5ap2, Or6al1, Orai1, Orc2, Orc3, Orc4, Orc5,
Orc6, Ormdl2, Osbp, Osbp2, Osbpl11, Osbpl1a, Osbpl2, Osbpl5, Osbpl8, Oscp1, Oser1, Osgin1, Osgin2, Osr2, Ost4, Otop2, Otub2, Otud1, Otud3, Otud4, Otud5, Otud6b, Otulin, Ovol2, Oxnad1,
Oxsm, Oxsr1, P2rx3, P2rx4, P2ry1, P2ry4, P4ha2, P4hb, Pa2g4, Pabir1, Pabpc1, Pabpc4, Pabpn1, Pacc1, Pacrgl, Pacs2, Pacsin2, Pafah1b1, Pafah1b2, Pafah2, Pah, Paics, Paip1, Paip2b, Pak1,
Pak1ip1, Pak2, Pak4, Palb2, Pald1, Palm2akap2, Palmd, Pals1, Pals2, Pam16, Pan2, Pan3, Pank1, Pank3, Papola, Pappa2, Papss2, Paqr7, Paqr9, Pard3, Pard3b, Pard6a, Pard6b, Parg, Park7,
Parl, Parn, Parp1, Parp12, Parp16, Parp2, Parp3, Parp6, Pars2, Parvb, Patl1, Patz1, Pawr, Paxbp1, Paxx, Pbld1, Pbx2, Pc, Pcbp2, Pcbp3, Pcbp4, Pcca, Pccb, Pcdhgc3, Pced1b,
Pcgf3, Pcgf5, Pcgf6, Pcid2, Pcif1, Pck1, Pck2, Pcm1, Pcmt1, Pcmtd2, Pcna, Pcnx3, Pcp4l1, Pcsk4, Pcsk5, Pcsk6, Pcsk7, Pcyox1, Pcyox1l, Pcyt1a, Pcyt2, Pdap1, Pdcd10, Pdcd11, Pdcd4,
Pdcl3, Pde2a, Pde3b, Pde4b, Pde4dip, Pde6d, Pde6g, Pde8a, Pde8b, Pdgfa, Pdgfc, Pdgfrb, Pdhb, Pdhx, Pdia4, Pdia6, Pdik1l, Pdk1, Pdk2, Pdk4, Pdlim1, Pdlim5, Pdlim7, Pdp1, Pdp2,
Pdpk1, Pdrg1, Pds5a, Pds5b, Pdss1, Pdss2, Pdxdc1, Pdxk, Pdxkl1, Pdxp, Pdzk1, Pear1, Pecr, Peli1, Peli2, Peli3, Pelo, Pelp1, Pemt, Per2, Per3, Perp, Pes1, Pet100, Pex1,
Pex10, Pex11b, Pex11g, Pex14, Pex16, Pex2, Pex3, Pex39, Pex6, Pfdn4, Pfdn6, Pfkfb1, Pfkfb2, Pfkfb4, Pfkm, Pfkp, Pfn1, Pfn4, Pgam5, Pgap2, Pgap6, Pgk1, Pglyrp2, Pgm1, Pgm2,
Pgm2l1, Pgp, Pgpep1, Pgrmc1, Phactr4, Phaf1, Phax, Phb1, Phb2, Phc1, Phf1, Phf10, Phf12, Phf13, Phf14, Phf2, Phf20l1, Phf21b, Phf23, Phf5a, Phf7, Phf8, Phka1, Phkb, Phkg1,
Phlda1, Phlda2, Phlda3, Phldb3, Phlpp1, Phlpp2, Phospho1, Phospho2, Phrf1, Phtf1, Phtf2, Phyh, Phyhd1, Pi4ka, Pi4kb, Pias1, Pias2, Pias3, Picalm, Pick1, Pid1, Pierce1, Pierce2, Piezo1, Pigb,
Pigc, Pigh, Pigk, Pigl, Pigo, Pigp, Pigt, Pigu, Pigv, Pigx, Pigy, Pih1d2, Pik3ap1, Pik3c2a, Pik3c2g, Pik3c3, Pik3cb, Pik3r1, Pik3r2, Pik3r3, Pik3r4, Pim1, Pim2, Pin4, Pink1,
Pinlyp, Pinx1, Pip4k2b, Pip4k2c, Pip4p1, Pip4p2, Pip5k1a, Pipox, Pitpna, Pitpnb, Pitpnm1, Pitrm1, Pkdcc, Pkdrej, Pkia, Pkib, Pkig, Pklr, Pkn2, Pla1a, Pla2g12a, Pla2g12b, Pla2g15, Pla2g6, Plaa,
Plaat3, Plagl2, Plaur, Plcb2, Plce1, Plcg1, Plcxd2, Pld1, Pld2, Pld3, Pld6, Plec, Plek2, Plekha1, Plekha5, Plekha7, Plekha8, Plekhb2, Plekhf2, Plekhg2, Plekhg5, Plekhg6, Plekhh1, Plekhh3, Plekhj1,
Plekhm1, Plekhm2, Plekhm3, Plg, Plgrkt, Plin2, Plin5, Plk1, Plk2, Plk3, Plk4, Plod3, Plpbp, Plpp1, Plpp2, Plpp3, Plpp5, Plpp6, Plppr1, Plrg1, Plscr1, Plscr3, Plscr4, Pltp, Plxna2,
Plxnc1, Pmepa1, Pml, Pmm1, Pmm2, Pmp22, Pmpcb, Pms1, Pms2, Pmvk, Pnck, Pnkd, Pnkp, Pnma1, Pnn, Pnp, Pnpla4, Pnpla6, Pnpla7, Pnpla8, Pnpo, Pnpt1, Pnrc1, Pnrc2, Poc1b,
Poc5, Podxl, Pofut1, Pofut2, Pofut3, Pofut4, Pogk, Poglut2, Poglut3, Pola1, Pola2, Polb, Pold2, Pold4, Poldip2, Poldip3, Pole, Pole3, Pole4, Polg, Polh, Polk, Poll, Polm, Polq,
Polr1a, Polr1b, Polr1d, Polr1e, Polr1h, Polr2a, Polr2b, Polr2c, Polr2d, Polr2e, Polr2f, Polr2j, Polr2k, Polr2m, Polr3a, Polr3b, Polr3c, Polr3f, Polr3gl, Polr3h, Polr3k, Polrmt, Pom121, Pomgnt2, Pomt1,
Pon1, Pon2, Pon3, Pop1, Pop4, Pop7, Popdc2, Por, Pot1, Pot1b, Pou2f1, Pou2f2, Ppa1, Ppa2, Ppan, Ppara, Ppard, Pparg, Ppargc1b, Ppcs, Ppdpf, Ppfia1, Ppfia3, Ppfia4, Ppfibp1,
Ppfibp2, Pphln1, Ppia, Ppid, Ppie, Ppif, Ppig, Ppih, Ppil1, Ppil2, Ppil4, Ppil6, Ppip5k2, Ppl, Ppm1b, Ppm1d, Ppm1g, Ppm1h, Ppm1k, Ppme1, Ppox, Ppp1ca, Ppp1cb, Ppp1cc, Ppp1r10,
Ppp1r11, Ppp1r12b, Ppp1r12c, Ppp1r14b, Ppp1r15a, Ppp1r15b, Ppp1r16a, Ppp1r21, Ppp1r36, Ppp1r37, Ppp1r3b, Ppp1r3c, Ppp1r8, Ppp2r2a, Ppp2r2d, Ppp2r3a, Ppp2r3b, Ppp2r3c, Ppp2r5a, Ppp2r5b, Ppp2r5c, Ppp2r5e, Ppp3ca, Ppp3cc, Ppp4c,
Ppp4r2, Ppp4r3b, Ppp4r4, Ppp5c, Ppp6c, Ppp6r3, Pprc1, Ppt1, Ppt2, Ppwd1, Pradc1, Praf2, Pram1, Prcc, Prcp, Prdm14, Prdm2, Prdm4, Prdm9, Prdx1, Prdx2, Prdx4, Prdx5, Preb, Prelid1,
Prelid2, Prelid3b, Prelp, Prep, Prex1, Prickle3, Prim1, Prim2, Primpol, Prkaa2, Prkab1, Prkab2, Prkaca, Prkacb, Prkag1, Prkag2, Prkar2a, Prkca, Prkcg, Prkci, Prkcz, Prkd3, Prkdc, Prkra, Prkrip1,
Prlr, Prmt1, Prmt2, Prmt3, Prmt5, Prmt7, Prmt9, Prodh1, Prodh2, Prokr1, Prorp, Prorsd1, Pros1, Proser1, Proser2, Proser3, Proz, Prpf18, Prpf19, Prpf3, Prpf31, Prpf38b, Prpf39, Prpf4, Prpf40a,
Prpf4b, Prpf6, Prpsap1, Prpsap2, Prr11, Prr12, Prr13, Prr14l, Prr22, Prr3, Prr7, Prrc1, Prrc2a, Prrg2, Prrg4, Prss23, Prss34, Prtg, Prune1, Prxl2a, Prxl2b, Prxl2c, Psd4, Psip1, Pskh1,
Psma1, Psma3, Psma5, Psma6, Psmb1, Psmb10, Psmb2, Psmb3, Psmb4, Psmb5, Psmb6, Psmb9, Psmc1, Psmc3, Psmc3ip, Psmc4, Psmc6, Psmd13, Psmd2, Psmd3, Psmd5, Psmd7, Psmd8, Psme2, Psme3,
Psme3ip1, Psme4, Psmg1, Psmg2, Psph, Pstk, Pstpip2, Ptar1, Ptbp1, Ptbp2, Ptbp3, Ptcd2, Ptcd3, Ptch1, Ptdss2, Pten, Pter, Ptger3, Ptges3l1, Ptgfr, Ptgfrn, Ptgir, Ptgr2, Ptgr3, Ptk2b,
Ptms, Ptov1, Ptp4a1, Ptpa, Ptpdc1, Ptpn1, Ptpn11, Ptpn12, Ptpn13, Ptpn2, Ptpn21, Ptpn23, Ptpn3, Ptpn4, Ptpn9, Ptprf, Ptprj, Ptprk, Ptprm, Ptrh1, Ptrh2, Pts, Puf60, Pum1, Pum2,
Pura, Purb, Purg, Pus10, Pus7, Pusl1, Pvr, Pwp1, Pwp2, Pxdc1, Pxk, Pxmp2, Pxn, Pygl, Pygo2, Pym1, Pyroxd1, Pzp2, Qars1, Qdpr, Qki, Qng1, Qpctl, Qprt, Qrich1,
Qrsl1, Qser1, Qsox1, Qsox2, Qtgal, Qtrt2, R3hcc1l, R3hdm1, R3hdm4, Rab10, Rab11b, Rab11fip2, Rab11fip5, Rab12, Rab14, Rab18, Rab1a, Rab21, Rab23, Rab24, Rab29, Rab2a, Rab30, Rab32, Rab33b,
Rab34, Rab3a, Rab3d, Rab3gap2, Rab40b, Rab40c, Rab43, Rab4a, Rab5a, Rab5c, Rab6a, Rab7a, Rab8a, Rabac1, Rabgap1, Rabggta, Rabif, Rabl2, Rabl3, Rac1, Rack1, Rad1, Rad17, Rad21, Rad23a,
Rad50, Rad51, Rad51ap1, Rad51d, Rad52, Rad54l, Rad9b, Raf1, Rai14, Ralgapa2, Ralgps1, Ralgps2, Raly, Ramac, Ramp1, Ramp2, Ranbp1, Ranbp2, Ranbp9, Rangap1, Rap2a, Rap2b, Rap2c, Rapgef2, Rara,
Rarb, Rarg, Rarres1, Rarres2, Rars1, Rars2, Rasa2, Rasa3, Rasal2, Rasgrf1, Rasip1, Rasl10a, Rasl11a, Rassf1, Rassf10, Rassf3, Rassf6, Rassf7, Rassf8, Raver1, Rb1cc1, Rbbp5, Rbbp6, Rbbp7, Rbbp8,
Rbfa, Rbis, Rbks, Rbl2, Rbm15, Rbm15b, Rbm17, Rbm19, Rbm22, Rbm26, Rbm27, Rbm28, Rbm3, Rbm38, Rbm42, Rbm46, Rbm48, Rbm5, Rbm6, Rbm7, Rbm8a, Rbms1, Rbp3, Rbp4, Rbpj,
Rbpms, Rbpms2, Rbsn, Rbx1, Rcan1, Rcan2, Rcan3, Rcbtb1, Rcbtb2, Rcc1, Rce1, Rcl1, Rcn2, Rcor3, Rdh10, Rdh11, Rdh13, Rdh14, Rdh16, Rdh8, Rdm1, Recql4, Reep3, Reep4, Reep5,
Reep6, Relb, Relch, Rell1, Rell2, Relt, Repin1, Retreg1, Retreg2, Retreg3, Retsat, Rev1, Rev3l, Rex1bd, Rexo1, Rexo2, Rexo4, Rexo5, Rfc2, Rfc3, Rfc4, Rfc5, Rffl, Rfk, Rflnb,
Rfng, Rft1, Rfx1, Rfx5, Rfx7, Rfxank, RGD1559600, Rgl2, Rgl3, Rgma, Rgmb, Rgp1, Rgs10, Rgs19, Rgs20, Rgs9, Rhbdd1, Rhbdd2, Rhbdd3, Rhbg, Rheb, Rhob, Rhobtb1, Rhobtb2, Rhobtb3,
Rhoc, Rhod, Rhoq, Rhot1, Rhot2, Rhou, Rhpn1, Rhpn2, Ribc1, Ric1, Ric8a, Ric8b, Rida, Rif1, Rilp, Rimkla, Rimoc1, Rin2, Rin3, Ring1, Rint1, Riok2, Ripk1, Ripor1, Rita1,
Rlf, Rln3, Rmc1, Rmdn1, Rmdn2, Rmdn3, Rmnd5a, Rnase10, Rnase4, Rnaseh2a, Rnaseh2b, Rnaset2, Rnd1, Rnd2, Rnd3, Rnf103, Rnf11, Rnf114, Rnf115, Rnf123, Rnf125, Rnf126, Rnf128, Rnf13, Rnf139,
Rnf14, Rnf141, Rnf144a, Rnf144b, Rnf149, Rnf152, Rnf166, Rnf167, Rnf181, Rnf185, Rnf186, Rnf187, Rnf19a, Rnf19b, Rnf214, Rnf215, Rnf216, Rnf227, Rnf26, Rnf31, Rnf34, Rnf38, Rnf39, Rnf4, Rnf40,
Rnf44, Rnf5, Rnf6, Rnf7, Rnf8, Rnft2, Rngtt, Rnh1, Rnmt, Rnpc3, Rnps1, Ro60, Rock1, Rock2, Rogdi, Rom1, Rora, Rorc, Rp2, Rpa1, Rpa2, Rpa3, Rpain, Rpap1, Rpe,
Rpgrip1l, Rpia, Rpl10a, Rpl11, Rpl12, Rpl13a, Rpl14, Rpl15, Rpl17, Rpl17-ps16, Rpl18a, Rpl22-ps2, Rpl22l1, Rpl23, Rpl23a, Rpl24, Rpl27, Rpl28, Rpl29, Rpl3, Rpl30, Rpl31, Rpl36, Rpl37a, Rpl39,
Rpl41, Rpl5, Rpl6, Rpl7, Rpl7l1, Rpl9, Rpn1, Rpn2, Rpp21, Rpp25l, Rpp30, Rpp40, Rprd1a, Rprd1b, Rprd2, Rps10, Rps12l4, Rps15a, Rps16, Rps18, Rps19bp1, Rps2, Rps21, Rps23, Rps24,
Rps25, Rps26l1, Rps27a, Rps27l, Rps28, Rps29, Rps3a, Rps4x, Rps6ka1, Rps6ka3, Rps6ka5, Rps6kb2, Rps6kc1, Rps7, Rps7-ps20, Rps8, Rpsa, Rptor, Rpusd4, Rragc, Rras, Rrbp1, Rreb1, Rrm1, Rrm2,
Rrm2b, Rrp1, Rrp15, Rrp1b, Rrp36, Rrp7a, Rrp8, Rrp9, Rsbn1, Rsf1, Rsl24d1, Rspry1, Rsrc2, Rsrp1, Rsu1, RT1-A1, RT1-A2, RT1-CE1, RT1-CE10, RT1-CE16, RT1-CE3, RT1-CE4, RT1-CE5, RT1-CE7, Rtcb,
Rtel1, Rtf2, Rtl6, Rtl9, Rtn2, Rtn3, Rtn4, Rtn4ip1, Rtn4rl1, Rtn4rl2, Rtp3, Rtraf, Rttn, Rubcn, Rufy1, Rufy4, Ruvbl2, Rwdd2b, Rwdd3, Rxfp3, Rxra, Rxrb, S100a16, S1pr2, Saa4,
Sack1d, Sack1h, Sacm1l, Sacs, Sae1, Safb, Safb2, Sall1, Sall4, Samd1, Samd10, Samd12, Samd15, Samd4a, Samd4b, Samtor, Sap130, Sap30, Sap30l, Sar1a, Sardh, Sarm1, Sarnp, Sars1, Sart1,
Sart3, Sat1, Sat2, Satb2, Sav1, Saxo2, Saxo6, Saysd1, Sbds, Sbf1, Sbno1, Sbno2, Sbspon, Sc5d, Scaf11, Scai, Scamp1, Scamp2, Scamp3, Scamp5, Scarb1, Scarb2, Scarf1, Scfd2, Scly,
Scn1b, Scnm1, Scp2, Scpep1, Scrib, Scrn2, Scrn3, Scrt2, Scx, Scyl1, Scyl2, Sdad1, Sdc2, Sdc4, Sdcbp, Sdccag8, Sde2, Sdf2, Sdf2l1, Sdhaf2, Sdhaf3, Sdhb, Sdhc, Sdr39u1, Sdr9c7,
Sdsl, Sebox, Sec11a, Sec11c, Sec13, Sec14l2, Sec14l3, Sec14l5, Sec16a, Sec22b, Sec23a, Sec23b, Sec23ip, Sec24a, Sec24b, Sec24c, Sec31a, Sec31b, Sec61a2, Sec61g, Sec63, Secisbp2, Secisbp2l, Sel1l, Selenoh,
Selenoi, Selenop, Selenot, Sema3c, Sema4a, Sema4b, Sema4g, Sema6c, Sema6d, Senp3, Senp6, Senp7, Senp8, Sephs1, Sepsecs, Septin10, Septin11, Septin2, Septin4, Septin5, Septin6, Septin7, Serac1, Serbp1, Serhl2,
Serinc3, Serinc5, Serp1, Serpina1, Serpina10, Serpina11, Serpina3c, Serpina3l, Serpina3n, Serpina4, Serpina6, Serpina7, Serpinb6b, Serpinb8, Serpinc1, Serpind1, Serpine1, Serpinf1, Serping1, Serpini1, Sertad1, Sertad3, Sesn1, Sesn3, Set,
Setd2, Setd5, Setd6, Setd7, Setdb1, Setmar, Sez6, Sez6l2, Sf1, Sf3a2, Sf3a3, Sf3b1, Sf3b2, Sf3b3, Sf3b4, Sf3b5, Sf3b6, Sfi1, Sfmbt1, Sfpq, Sfr1, Sfrp2, Sfswap, Sft2d2, Sft2d3,
Sfxn1, Sfxn5, Sgk1, Sgk2, Sgms1, Sgo2, Sgpp1, Sgsm2, Sgtb, Sh2b1, Sh2b3, Sh2d4a, Sh3bgrl, Sh3bgrl2, Sh3bp1, Sh3bp2, Sh3bp4, Sh3bp5, Sh3bp5l, Sh3gl1, Sh3gl3, Sh3glb1, Sh3kbp1, Sh3pxd2a, Sh3rf1,
Sh3yl1, Shank2, Sharpin, Shc1, Shc4, Shcbp1, Shfl, Shisal2b, Shld1, Shld2, Shmt2, Shprh, Shroom2, Shtn1, Siae, Sigmar1, Sik1, Sik2, Sik3, Sike1, Sil1, Simc1, Sin3b, Sinhcaf, Sipa1l2,
Siral1, Siral2, Sirpa, Sirt1, Sirt2, Sirt3, Sirt4, Sirt6, Sit1, Siva1, Ska2, Ska3, Skap2, Skic2, Skic8, Skil, Skp1, Sla, Slain2, Slbp, Slc10a5, Slc10a7, Slc11a2, Slc12a2, Slc12a4,
Slc12a5, Slc12a6, Slc12a7, Slc12a9, Slc13a2, Slc13a3, Slc13a5, Slc16a11, Slc16a13, Slc16a14, Slc16a2, Slc16a4, Slc16a6, Slc16a7, Slc17a2, Slc17a3, Slc17a5, Slc17a9, Slc19a2, Slc1a4, Slc20a1, Slc20a2, Slc22a1, Slc22a15, Slc22a17,
Slc22a18, Slc22a28, Slc22a5, Slc22a6, Slc22a8, Slc23a1, Slc25a1, Slc25a10, Slc25a15, Slc25a16, Slc25a19, Slc25a20, Slc25a23, Slc25a24, Slc25a25, Slc25a26, Slc25a27, Slc25a28, Slc25a29, Slc25a3, Slc25a30, Slc25a32, Slc25a33, Slc25a35, Slc25a37,
Slc25a38, Slc25a39, Slc25a40, Slc25a42, Slc25a43, Slc25a44, Slc25a47, Slc25a48, Slc25a5, Slc25a51, Slc26a1, Slc26a11, Slc26a2, Slc26a4, Slc26a8, Slc27a1, Slc27a2, Slc27a4, Slc27a5, Slc29a3, Slc2a1, Slc2a12, Slc2a13, Slc2a2, Slc2a5,
Slc2a9, Slc30a1, Slc30a2, Slc30a3, Slc30a4, Slc30a6, Slc30a7, Slc31a1, Slc33a1, Slc33a2, Slc35a3, Slc35a5, Slc35b1, Slc35b2, Slc35b4, Slc35c2, Slc35d1, Slc35d4, Slc35e2b, Slc35e3, Slc35e4, Slc35f2, Slc35f5, Slc35g1, Slc36a1,
Slc36a4, Slc37a1, Slc37a2, Slc37a3, Slc37a4, Slc38a12, Slc38a2, Slc38a3, Slc38a6, Slc38a7, Slc38a9, Slc39a1, Slc39a10, Slc39a11, Slc39a13, Slc39a3, Slc39a4, Slc39a6, Slc39a7, Slc39a8, Slc39a9, Slc40a1, Slc41a1, Slc41a3, Slc43a2,
Slc44a1, Slc44a4, Slc45a3, Slc46a3, Slc47a2, Slc48a1, Slc49a3, Slc49a4, Slc4a11, Slc4a1ap, Slc4a2, Slc4a4, Slc4a7, Slc4a8, Slc5a1, Slc5a5, Slc5a6, Slc61a1, Slc66a1, Slc66a2, Slc66a3, Slc68a1, Slc6a11, Slc6a12, Slc6a13,
Slc6a17, Slc6a3, Slc6a6, Slc6a8, Slc7a1, Slc7a11, Slc7a15, Slc7a2, Slc7a6os, Slc8b1, Slc9a1, Slc9a3, Slc9a8, Slco1b2, Slco2b1, Slf2, Slirp, Slit2, Slk, Slmap, Sltm, Slu7, Slx1b, Slx4, Slx4ip,
Slx9, Smad2, Smad3, Smad4, Smad7, Smagp, Smap1, Smarca4, Smarca5, Smarcal1, Smarcc1, Smarcc2, Smarcd1, Smarcd2, Smarcd3, Smarce1, Smc1a, Smc2, Smc4, Smc5, Smc6, Smchd1, Smcr8, Smdt1, Smg5,
Smg7, Smg9, Smim1, Smim10l1, Smim11, Smim12, Smim13, Smim14, Smim15, Smim22, Smim24, Smim26, Smim29, Smim8, Smlr1, Smo, Smoc1, Smox, Smpd3, Smpd4, Smtn, Smu1, Smurf1, Smyd4, Snai1,
Snai2, Snai3, Snap29, Snap47, Snapc1, Snapc3, Snapc5, Snapin, Snf8, Snip1, Snn, Snrk, Snrnp200, Snrnp25, Snrnp27, Snrnp35, Snrnp40, Snrnp48, Snrnp70, Snrpa, Snrpa1, Snrpb, Snrpb2, Snrpc, Snrpd1,
Snrpd2, Snrpd3, Snrpe, Snrpg, Snta1, Snu13, Snupn, Snx1, Snx12, Snx16, Snx17, Snx18, Snx19, Snx21, Snx24, Snx25, Snx27, Snx29, Snx33, Snx5, Snx6, Snx8, Socs1, Socs2, Socs4,
Socs7, Sod2, Sod3, Son, Sorbs3, Sorcs2, Sord, Sos1, Sos2, Sowahc, Sox12, Sox13, Sox5, Sox6, Sox7, Sp1, Sp2, Sp3, Sp4, Sp8, Spa17, Spag7, Spast, Spata1, Spata13,
Spata17, Spata2L, Spata33, Spats1, Spc24, Spcs1, Spcs2, Spdya, Specc1, Specc1l, Spef1, Speg, Spg11, Spg7, Sphk2, Spidr, Spindoc, Spint2, Spire1, Spns1, Spns2, Spop, Spout1, Spp2, Sppl2a,
Sppl2b, Spred2, Spred3, Spring1, Spry1, Spry2, Spry4, Spryd3, Spryd4, Spryd7, Spsb1, Spsb3, Spsb4, Sptan1, Sptbn4, Sptlc1, Sptlc2, Sptssa, Spty2d1, Sqstm1, Srbd1, Srcap, Srd5a1, Srd5a3, Srebf1,
Srebf2, Srek1, Srgap1, Srgap2, Srl, Srm, Srp19, Srp54a, Srp9, Srpra, Srrd, Srrm1, Srrm3, Srsf1, Srsf10, Srsf11, Srsf2, Srsf3, Srsf4, Srsf6, Srsf7, Srsf9, Srxn1, Ss18l2, Ssb,
Ssbp1, Ssbp3, Ssh2, Ssh3, Ssmem1, Ssna1, Ssr1, Ssr2, Ssr4, Ssrp1, Ssu72, Ssuh2, Ssx2ip, St13, St3gal1, St3gal3, St3gal5, St6gal1, St6galnac4, St6galnac6, St7, St7l, Stag1, Stag2, Stam,
Stam2, Stambp, Stap2, Stard10, Stard13, Stard3, Stard3nl, Stard4, Stard5, Stard6, Stard7, Stard9, Stat2, Stat3, Stat5b, Stau1, Stbd1, Steap4, Stim1, Stim2, Stk10, Stk11, Stk16, Stk17b, Stk25,
Stk3, Stk32c, Stk38, Stk4, Stkld1, Stmn3, Stmp1, Stn1, Stoml2, Stpg4, Stradb, Strn, Sts, Stt3b, Stx12, Stx16, Stx18, Stx2, Stx4, Stx8, Stxbp1, Stxbp5, Stxbp6, Styx, Styxl1,
Sucla2, Suclg1, Suclg2, Suds3, Sugp1, Sugp2, Sugt1, Sult1a1, Sult1b1, Sult1e1, Sult2b1, Sumf1, Sumo1, Sumo2, Sumo3, Sun2, Sun3, Suox, Supt16h, Supt20h, Supt4h1, Supt7l, Supv3l1, Surf4, Susd6,
Suv39h2, Suz12, Svbp, Svil, Svip, Svop, Swsap1, Swt1, Syap1, Syde2, Syf2, Sympk, Syne3, Syngr1, Syngr4, Synj1, Synj2, Synj2bp, Synpo, Synpo2, Sypl1, Syt17, Syt9, Szrd1, Taar7g,
Tab1, Taco1, Tada1, Tada2a, Tada3, Taf11, Taf12, Taf1c, Taf1d, Taf2, Taf3, Taf4b, Taf5, Taf6, Taf6l, Taf8, Taf9, Tafa4, Tafazzin, Tagln2, Tal1, Taldo1, Tamm41, Tanc1, Tanc2,
Tango6, Tank, Taok2, Tap1, Tapbp, Tardbp, Tars1, Tars2, Tars3, Tas1r1, Tas1r2, Tas1r3, Tasor, Tat, Tatdn2, Tax1bp3, Tbc1d10a, Tbc1d12, Tbc1d13, Tbc1d14, Tbc1d15, Tbc1d17, Tbc1d19, Tbc1d2, Tbc1d20,
Tbc1d22a, Tbc1d2b, Tbc1d30, Tbc1d31, Tbc1d32, Tbc1d4, Tbc1d5, Tbc1d7, Tbc1d8, Tbc1d9, Tbc1d9b, Tbcc, Tbcd, Tbce, Tbck, Tbk1, Tbl1x, Tbl2, Tbp, Tbpl1, Tbrg4, Tbx2, Tbx22, Tbx6, Tbxas1,
Tcaim, Tcea1, Tcea2, Tceanc2, Tcf12, Tcf23, Tcf24, Tcf25, Tcf4, Tcf7, Tcf7l1, Tchp, Tcof1, Tcp1, Tcp11l1, Tcp11l2, Tcta, Tctn1, Tctn2, Tdg, Tdo2, Tdrd7, Tead1, Tec, Tecr,
Tedc1, Tedc2, Tef, Tekt1, Tent2, Tent4a, Tent4b, Tent5a, Tent5c, Tepsin, Terf1, Terf2, Terf2ip, Tert, Tesk1, Tesmin, Tet2, Tex2, Tex22, Tex261, Tex264, Tex30, Tf, Tfam, Tfap4,
Tfcp2, Tfcp2l1, Tfe3, Tfpt, Tfr2, Tgfa, Tgfb1, Tgfbr2, Tgfbrap1, Tgm2, Thada, Thap11, Thap2, Thap3, Thap4, Thbs1, Them6, Them7, Thnsl2, Thoc3, Thoc6, Thoc7, Thra, Thrap3, Thrsp,
Thtpa, Thumpd2, Thumpd3, Thyn1, Tia1, Tial1, Tigar, Tigd3, Timcc, Timd2, Timeless, Timm10, Timm13, Timm17a, Timm21, Timm22, Timm23-ps8, Timm44, Timm50, Timm9, Timmdc1, Tinf2, Tiparp, Tjap1, Tjp1,
Tjp2, Tjp3, Tk1, Tkfc, Tkt, Tlcd1, Tlcd3a, Tle1, Tle2, Tle4, Tlk1, Tlk2, Tlnrd1, Tm2d2, Tm2d3, Tm4sf1, Tm4sf4, Tm6sf2, Tm7sf2, Tm7sf3, Tm9sf1, Tm9sf2, Tm9sf3, Tm9sf4, Tmbim4,
Tmbim6, Tmco1, Tmco4, Tmed1, Tmed10, Tmed2, Tmed5, Tmed7, Tmed8, Tmem101, Tmem106a, Tmem106b, Tmem106c, Tmem109, Tmem115, Tmem121, Tmem123, Tmem126a, Tmem126b, Tmem127, Tmem129, Tmem131l, Tmem134, Tmem138, Tmem140,
Tmem141, Tmem144, Tmem147, Tmem14c, Tmem150a, Tmem150c, Tmem160, Tmem167b, Tmem168, Tmem169, Tmem170a, Tmem170b, Tmem171, Tmem175, Tmem176a, Tmem176b, Tmem177, Tmem179b, Tmem181, Tmem183a, Tmem184b, Tmem185a, Tmem185b, Tmem186, Tmem198,
Tmem198b, Tmem201, Tmem208, Tmem209, Tmem214, Tmem216, Tmem218, Tmem219, Tmem231, Tmem237, Tmem242, Tmem245, Tmem248, Tmem25, Tmem250, Tmem252, Tmem254, Tmem260, Tmem263, Tmem268, Tmem39a, Tmem41a, Tmem41b, Tmem43, Tmem47,
Tmem50a, Tmem50b, Tmem51, Tmem53, Tmem59, Tmem60, Tmem62, Tmem63a, Tmem64, Tmem65, Tmem70, Tmem82, Tmem86a, Tmem87a, Tmem87b, Tmem94, Tmem97, Tmem9b, Tmf1, Tmpo, Tmprss11e, Tmprss12, Tmprss2, Tmprss6, Tmprss9,
Tmt1a, Tmt1b, Tmtc3, Tmub1, Tmub2, Tmx1, Tmx3, Tmx4, Tnfaip1, Tnfaip2, Tnfaip8l1, Tnfaip8l2, Tnfrsf1a, Tnfrsf1b, Tnfrsf21, Tnfsf10, Tnfsf13, Tnip1, Tnk2, Tnpo1, Tnpo2, Tnpo3, Tnrc18, Tnrc6a, Tns1,
Tns2, Tob2, Toe1, Togaram1, Togaram2, Tollip, Tom1, Tom1l2, Tomm20, Tomm22, Tomm34, Tomm40, Tomm5, Tomm6, Tomm7, Tomm70, Tonsl, Top1mt, Top2a, Top3a, Top3b, Topbp1, Tor1a, Tor1aip1, Tor1aip2,
Tor2a, Tor3a, Tox, Tp53, Tp53bp2, Tp53rka, Tpd52l2, Tpgs2, Tph1, Tpk1, Tpm1, Tpm4, Tpmt, Tppp, Tpr, Tpra1, Tprg1l, Tprn, Tpst1, Tpst2, Tpt1, Tra2b, Trabd, Trabd2b, Traf2,
Traf3, Traf4, Traf7, Trak2, Tram2, Trap1, Trappc1, Trappc13, Trappc14, Trappc2l, Trappc3, Trappc4, Trappc5, Trappc6b, Trem3, Trib1, Trib3, Trim11, Trim23, Trim25, Trim26, Trim27, Trim28, Trim29, Trim3,
Trim36, Trim37, Trim39, Trim41, Trim45, Trim46, Trim47, Trim5, Trim59, Trim62, Trim65, Trim68, Trim7, Trim8, Trim9, Trip10, Trip12, Trip4, Trit1, Trmo, Trmt10a, Trmt112, Trmt13, Trmt1l, Trmt2a,
Trmt5, Trmt6, Trmu, Trnau1ap, Trpc1, Trpc4ap, Trub2, Tsacc, Tsc2, Tsc22d1, Tsc22d2, Tsen15, Tsfm, Tsga10, Tsku, Tsn, Tsnax, Tsnaxip1, Tspan14, Tspan15, Tspan31, Tspan33, Tspan5, Tspan6, Tspyl1,
Tspyl2, Tsr1, Tsr3, Tssc4, Tssk6, Tst, Tstd1, Ttbk1, Ttbk2, Ttc1, Ttc13, Ttc14, Ttc16, Ttc17, Ttc19, Ttc21a, Ttc21b, Ttc23, Ttc27, Ttc3, Ttc33, Ttc36, Ttc39b, Ttc39c, Ttc39d,
Ttc4, Ttc7a, Ttc9, Ttf1, Tti2, Ttl, Ttll6, Ttpa, Ttpal, Ttr, Tuba1b, Tuba1c, Tuba4a, Tubb2a, Tubb4b, Tubb5, Tubb6, Tubg1, Tubgcp3, Tubgcp6, Tuft1, Tut1, Tut7, Tvp23b, Twf1,
Twf2, Twnk, Twsg1, Txlng, Txndc11, Txndc15, Txndc17, Txndc5, Txndc9, Txnip, Txnl1, Txnl4a, Txnrd1, Txnrd3, Tymp, Tyrobp, Tysnd1, Tyw1, Tyw2, Tyw5, U2af1, U2surp, Uap1, Uap1l1, Uba1,
Uba2, Uba3, Uba5, Uba52, Uba6, Ubac1, Ubald2, Ubap2, Ubap2l, Ubc, Ube2c, Ube2d1, Ube2d2b, Ube2d3, Ube2e1, Ube2e3, Ube2g1, Ube2g2, Ube2h, Ube2j1, Ube2j2, Ube2k, Ube2n, Ube2o, Ube2q2,
Ube2s, Ube2v1l1, Ube2v2, Ube2z, Ube3a, Ube3c, Ube3d, Ubfd1, Ubiad1, Ubl3, Ubl4a, Ubl5, Ubl7, Ublcp1, Ubn1, Ubox5, Ubp1, Ubqln1, Ubqln4, Ubr2, Ubr3, Ubr4, Ubtf, Ubxn1, Ubxn4,
Uchl3, Uchl5, Uck1, Uck2, Uckl1, Ucp2, Uevld, Ufc1, Ufd1, Ufm1, Ufsp1, Ufsp2, Ugdh, Uggt1, Ugp2, Ugt1a1, Ugt2a3, Ugt2b, Ugt2b1, Ugt2b15, Ugt2b34l1, Ugt2b35, Ugt2b37, Uhmk1, Uhrf2,
Ulk1, Ulk2, Ulk3, Unc119, Unc13b, Unc45a, Unc50, Unc5b, Unc5cl, Unc80, Unc93b1, Ung, Unk, Unkl, Uox, Upb1, Upf1, Upf3a, Upf3b, Upp1, Upp2, Uprt, Uqcc1, Uqcc4, Uqcc6,
Uqcr10, Uqcr11, Uqcrb, Uqcrc1, Uqcrc2, Uqcrfs1, Uqcrq, Urb1, Uri1, Urm1, Uroc1, Urod, Usb1, Usf1, Usf2, Usf3, Ush1g, Ushbp1, Uso1, Usp1, Usp10, Usp14, Usp15, Usp16, Usp18,
Usp2, Usp20, Usp21, Usp22, Usp24, Usp25, Usp27x, Usp28, Usp3, Usp30, Usp31, Usp4, Usp43, Usp46, Usp47, Usp48, Usp49, Usp53, Usp54, Usp6nl, Usp8, Usp9x, Uspl1, Utp11, Utp14a,
Utp15, Utp3, Utp4, Utrn, Uts2b, Uvrag, Uvssa, Uxt, Vamp1, Vamp2, Vamp3, Vamp4, Vamp8, Vangl1, Vapb, Vars1, Vars2, Vasn, Vat1, Vav2, Vav3, Vbp1, Vcf1, Vcl, Vcpip1,
Vdac1, Vdac2, Vdac3, Vegfa, Vegfc, Veph1, Vezt, Vgll4, Vhl, Vipas39, Virma, Vkorc1, Vma12, Vma22, Vmac, Vnn3, Vps11, Vps13a, Vps13c, Vps13d, Vps18, Vps25, Vps26a, Vps26b, Vps26c,
Vps28, Vps33a, Vps33b, Vps35, Vps35l, Vps36, Vps37a, Vps37b, Vps37d, Vps45, Vps4b, Vps50, Vps51, Vps52, Vps53, Vps54, Vps9d1, Vrk1, Vrk2, Vrk3, Vsig10, Vta1, Vti1a, Vti1b, Vtn,
Vwa8, Vwce, Wac, Wars1, Wars2, Wasf1, Washc2c, Washc3, Washc4, Washc5, Wasl, Wbp1l, Wbp2, Wbp2nl, Wbp4, Wdfy1, Wdfy2, Wdfy3, Wdhd1, Wdpcp, Wdr1, Wdr12, Wdr13, Wdr18, Wdr24,
Wdr3, Wdr36, Wdr37, Wdr41, Wdr43, Wdr45, Wdr46, Wdr47, Wdr48, Wdr53, Wdr55, Wdr59, Wdr7, Wdr70, Wdr74, Wdr75, Wdr81, Wdr82, Wdr83os, Wdr90, Wdr91, Wdsub1, Wdtc1, Wee1, Wfdc2,
Wfdc3, Wfs1, Whamm, Wipf3, Wipi1, Wipi2, Wiz, Wnk1, Wnt8a, Wnt9a, Wnt9b, Wrap73, Wrn, Wrnip1, Wsb1, Wtap, Wwc2, Wwtr1, Xab2, Xbp1, Xdh, Xk, Xkr6, Xpc, Xpnpep2,
Xpnpep3, Xpo1, Xpo4, Xpo5, Xpo6, Xpo7, Xpot, Xpr1, Xrcc1, Xrcc2, Xrcc3, Xrcc4, Xrcc5, Xrcc6, Xrn1, Xrn2, Xrra1, Xtbd1, Xxylt1, Xylb, Xylt2, Yaf2, Yap1, Yars1, Yars2,
Ybey, Ybx1, Ydjc, Yeats4, Yes1, Yipf1, Yipf2, Yipf5, Yipf6, Yju2, Ykt6, Ylpm1, Yod1, Ypel2, Ypel3, Ypel5, Yrdc, Ythdf3, Ywhae, Ywhag, Ywhaq, Yy1, Zbed3, Zbtb1, Zbtb10,
Zbtb11, Zbtb14, Zbtb16, Zbtb2, Zbtb20, Zbtb21, Zbtb24, Zbtb25, Zbtb26, Zbtb3, Zbtb35, Zbtb37, Zbtb39, Zbtb41, Zbtb42, Zbtb43, Zbtb44, Zbtb45, Zbtb46, Zbtb49, Zbtb5, Zbtb7a, Zbtb7c, Zbtb8os, Zc2hc1a,
Zc3h10, Zc3h11a, Zc3h12d, Zc3h13, Zc3h14, Zc3h15, Zc3h18, Zc3h3, Zc3h4, Zc3h8, Zc3hav1, Zc3hav1l, Zcchc17, Zcchc2, Zcchc24, Zcchc3, Zcchc4, Zcchc7, Zcchc8, Zcrb1, Zdhhc1, Zdhhc12, Zdhhc13, Zdhhc14, Zdhhc16,
Zdhhc23, Zdhhc4, Zdhhc6, Zdhhc7, Zdhhc8, Zer1, Zfand1, Zfand2b, Zfand3, Zfand4, Zfand5, Zfand6, Zfc3h1, Zfhx2, Zfhx3, Zfp11, Zfp110, Zfp113, Zfp128, Zfp133, Zfp142, Zfp143, Zfp148, Zfp157, Zfp180,
Zfp189, Zfp207, Zfp212, Zfp213, Zfp217, Zfp236, Zfp263, Zfp276, Zfp277, Zfp280d, Zfp292, Zfp318, Zfp319, Zfp322a, Zfp335, Zfp346, Zfp354a, Zfp354c, Zfp358, Zfp36, Zfp36l1, Zfp36l2, Zfp37, Zfp382, Zfp384,
Zfp386, Zfp398, Zfp41, Zfp410, Zfp428, Zfp438, Zfp444, Zfp449, Zfp451, Zfp455, Zfp455l1, Zfp467, Zfp472, Zfp496, Zfp503, Zfp507, Zfp511, Zfp512, Zfp513, Zfp516, Zfp518a, Zfp54, Zfp551, Zfp574, Zfp608,
Zfp61, Zfp637, Zfp64, Zfp641, Zfp644, Zfp655, Zfp668, Zfp68, Zfp688, Zfp689, Zfp692, Zfp696, Zfp706, Zfp707, Zfp709, Zfp710, Zfp711, Zfp764, Zfp764l1, Zfp771, Zfp775, Zfp787, Zfp800, Zfp839, Zfp84,
Zfp865, Zfp879, Zfp90, Zfp91, Zfp94, Zfp954, Zfpl1, Zfpm1, Zfr, Zftraf1, Zfx, Zfyve1, Zfyve16, Zfyve19, Zfyve28, Zgpat, Zhx1, Zic4, Zkscan1, Zkscan3, Zkscan8, Zmat1, Zmat3, Zmiz1, Zmpste24,
Zmym4, Zmynd12, Zmynd19, Zmynd8, Znf431l4, Znf740, Znf768, Znfx1, Zng1a, Znhit1, Znhit2, Znrd1as1, Znrd2, Znrf1, Znrf2, Zpbp2, Zpr1, Zranb2, Zrsr2-ps1, Zscan20, Zscan21, Zscan26, Zswim3, Zswim5, Zswim7,
Zswim8, Zup1, Zw10, Zwilch, Zxdc, Zyg11a, Zyx, Zzef1

Transcription factor: Nr1h4 (nuclear receptor subfamily 1, group H, member 4)
